Lung V2 (HLCA)-ann Finest level-CD8 T Cells
Homo sapiens, Enrichr library Azimuth 2023

Set type: marker genes of a cell type
Resource: https://azimuth.hubmapconsortium.org/

Genes (9):
- CCL4 (C-C motif chemokine ligand 4)
- CCL5 (C-C motif chemokine ligand 5)
- CD2 (CD2 molecule)
- CD3D (CD3 delta subunit of T-cell receptor complex)
- CD3E (CD3 epsilon subunit of T-cell receptor complex)
- CXCR4 (C-X-C motif chemokine receptor 4)
- GZMA (granzyme A)
- IL32 (interleukin 32)
- NKG7 (natural killer cell granule protein 7)
